# M13.22 Neutrophils

Organism: Homo sapiens
Source: BloodGen3 blood transcription modules
Method: co-expression across 16 blood transcriptome conditions

Genes (65):
ACSL4, ADAM8, AGTPBP1, AKIRIN2, APBB1IP, BCL3, BRI3, C1RL, C5AR1, CD58, CDA, CHSY1, CPD, CPQ, CXCR1, CYB5R4, CYTH4, DENND3, DUSP1, EIF4E3, FCGR2A, FCGR3B, FGR, FHIP2A, FPR1,
GRINA, HCK, HSPA1A, IFNAR1, IMPA2, ITPRIP, LAMP2, LAT2, LITAF, LOC399744, LOC401357, LOC729021, LOC730820, LY96, MSRB1, MTMR3, N4BP1, NCF4, NFE2, NLRP12, NPL, NUMB, PPP4R1, RALB, RBM47,
REPS2, RNF13, RNF149, RNF24, S100A11, SDCBP, SLC11A1, SOD2, SORL1, SPI1, SRPK1, STX11, SUSD6, TRIB1, VNN2

Module aggregate: A35
